TG(16:0/24:1(15Z)/18:3(9Z,12Z,15Z))
Homo sapiens, Harmonizome dataset HMDB Metabolites of Enzymes

Link: http://www.hmdb.ca/metabolites/HMDB44242
Set type: metabolite
Association: protein-metabolite associations by manual literature curation
Measurement: association by literature curation

Genes (34):
- APOC3 (apolipoprotein C3)
- CD36 (CD36 molecule (CD36 blood group))
- CPT1A (carnitine palmitoyltransferase 1A)
- CES1 (carboxylesterase 1)
- CEL (carboxyl ester lipase)
- MOGAT1 (monoacylglycerol O-acyltransferase 1)
- CPT2 (carnitine palmitoyltransferase 2)
- MOGAT3 (monoacylglycerol O-acyltransferase 3)
- PNPLA3 (patatin like domain 3, 1-acylglycerol-3-phosphate O-acyltransferase)
- P4HB (prolyl 4-hydroxylase subunit beta)
- APOA5 (apolipoprotein A5)
- MOGAT2 (monoacylglycerol O-acyltransferase 2)
- LIPE (lipase E, hormone sensitive type)
- CETP (cholesteryl ester transfer protein)
- LIPG (lipase G, endothelial type)
- APOE (apolipoprotein E)
- LPL (lipoprotein lipase)
- APOB (apolipoprotein B)
- LIPA (lipase A, lysosomal acid type)
- APOA1 (apolipoprotein A1)
- PNLIPRP2 (pancreatic lipase related protein 2 (gene/pseudogene))
- DGAT1 (diacylglycerol O-acyltransferase 1)
- CPT1B (carnitine palmitoyltransferase 1B)
- PNLIP (pancreatic lipase)
- PNPLA4 (patatin like domain 4, phospholipase and triacylglycerol lipase)
- PNLIPRP1 (pancreatic lipase related protein 1)
- APOA4 (apolipoprotein A4)
- SLC27A1 (solute carrier family 27 member 1)
- LIPC (lipase C, hepatic type)
- MGLL (monoglyceride lipase)
- PLB1 (phospholipase B1)
- DGAT2 (diacylglycerol O-acyltransferase 2)
- MTTP (microsomal triglyceride transfer protein)
- LIPF (lipase F, gastric type)
